Organism: Homo sapiens
Source: Human Phenotype Ontology gene annotations

Genes with this phenotype in their diseases (2):
- PSEN2 (presenilin 2): Alzheimer disease 4 (OMIM:606889)
- APOE (apolipoprotein E): Alzheimer disease 4 (OMIM:606889)

Phenotype: Parietal hypometabolism in FDG PET
Reduced uptake of [18F]-fluorodeoxyglucose (FDG) in the parietal cortex as measured by positron emission tomography (PET) brain scan.
Identifier: HP:0012662
Parent terms: is a Abnormal brain FDG positron emission tomography
